Organism: Homo sapiens
Source: Harmonizome dataset Reactome Pathways 2024
Set type: pathway
Association: protein-pathway associations from curated pathways
Measurement: association by literature curation

Genes (7):
- IL1RAP (interleukin 1 receptor accessory protein)
- IL36A (interleukin 36 alpha)
- IL36B (interleukin 36 beta)
- IL36G (interleukin 36 gamma)
- IL36R (interleukin 36 receptor)
- IL36RN (interleukin 36 receptor antagonist)
- IL38 (interleukin 38)

Gene list: Interleukin-36 pathway
Link: https://reactome.org/PathwayBrowser/#/R-HSA-9014826
